microRNA set: C14orf166
Species: Homo sapiens
Database: miEAA, miRTarBase mature

microRNAs (2):
- hsa-miR-331-3p
- hsa-miR-484
